Disease: orbital disease
Species: Rattus norvegicus
Database: Rat Genome Database disease ontology annotations
Description: An adnexa disease that is located in the eye socket.
Identifier: DOID:930
Synonyms: exophthalmos; orbital diseases; proptoses; proptosis
Parent terms: is a bone disease; is a eye disease; is a eye adnexa disease
Child terms with annotated genes: enophthalmos (2); Graves' disease (72); capillary hemangioma (39); Raine Syndrome (1)
Evidence codes: ISO sequence orthology

Genes annotated directly (38):
- Atpaf2 (ATP synthase mitochondrial F1 complex assembly factor 2): ISO from ClinVar PMID:16199547
- Pitx2 (paired-like homeodomain 2): ISO from ClinVar PMID:28492532
- Nfix (nuclear factor I X): ISO from ClinVar PMID:25741868
- Lemd2 (LEM domain nuclear envelope protein 2): ISO from ClinVar PMID:25741868
- Gars1 (glycyl-tRNA synthetase 1): ISO from ClinVar PMID:17101916
- Megf8 (multiple EGF-like-domains 8): ISO from ClinVar PMID:25741868
- Asxl1 (ASXL transcriptional regulator 1): ISO from ClinVar PMID:16412590
- Dpp6 (dipeptidyl peptidase like 6): ISO from ClinVar PMID:25741868
- Trpm4 (transient receptor potential cation channel, subfamily M, member 4): ISO from ClinVar PMID:21887725
- Cyp26b1 (cytochrome P450, family 26, subfamily b, polypeptide 1): ISO from ClinVar PMID:25741868
- Mettl23 (methyltransferase 23, arginine): ISO from ClinVar PMID:25741868
- Fam20c (FAM20C, golgi associated secretory pathway kinase): ISO from ClinVar PMID:25741868
- Frmpd4 (FERM and PDZ domain containing 4): ISO from ClinVar PMID:25741868
- Foxg1 (forkhead box G1): ISO from ClinVar PMID:28492532
- Nono (non-POU domain containing, octamer-binding): ISO from ClinVar PMID:25741868
- Kmt2a (lysine methyltransferase 2A): ISO from ClinVar PMID:25741868
- Commd8 (COMM domain containing 8): ISO from ClinVar PMID:25741868
- Huwe1 (HECT, UBA and WWE domain containing E3 ubiquitin protein ligase 1): ISO from ClinVar PMID:25741868
- Xylt2 (xylosyltransferase 2): ISO from ClinVar PMID:26027496
- Gch1 (GTP cyclohydrolase 1): ISO from ClinVar PMID:25741868
- Fgfr2 (fibroblast growth factor receptor 2): ISO from ClinVar PMID:10067911
- Shank2 (SH3 and multiple ankyrin repeat domains 2): ISO from ClinVar PMID:20473310
- Fbn1 (fibrillin 1): ISO from ClinVar PMID:16571647
- Col4a1 (collagen type IV alpha 1 chain): ISO from ClinVar PMID:16199547
- Gnptab (N-acetylglucosamine-1-phosphate transferase subunits alpha and beta): ISO from ClinVar PMID:16199547
- Lrp2 (LDL receptor related protein 2): ISO from ClinVar PMID:25741868
- Arid1b (AT-rich interaction domain 1B): ISO from ClinVar PMID:25674384
- Col1a2 (collagen type I alpha 2 chain): ISO from ClinVar PMID:17078022
- Ski (Ski proto-oncogene): ISO from ClinVar PMID:23023332
- Chd4 (chromodomain helicase DNA binding protein 4): ISO from ClinVar PMID:25741868
- Kras (KRAS proto-oncogene, GTPase): ISO from ClinVar PMID:16474404
- Actb (actin, beta): ISO from ClinVar PMID:12325076
- Ctsk (cathepsin K): ISO from ClinVar PMID:10074491
- Por (cytochrome p450 oxidoreductase): ISO from ClinVar PMID:14758361
- Ehmt1 (euchromatic histone lysine methyltransferase 1): ISO from ClinVar PMID:25741868
- Tuba1a (tubulin, alpha 1A): ISO from ClinVar PMID:20466733
- Alg1 (ALG1, chitobiosyldiphosphodolichol beta-mannosyltransferase): ISO from ClinVar PMID:17576681
- Rac3 (Rac family small GTPase 3): ISO from ClinVar PMID:25741868

Genes annotated directly: ISO from ClinVar (10):
- Aff2 (ALF transcription elongation factor 2)
- Cacna1c (calcium voltage-gated channel subunit alpha1 C)
- Erf (Ets2 repressor factor)
- Hivep2 (HIVEP zinc finger 2)
- Kmt2d (lysine methyltransferase 2D)
- Matn4 (matrilin 4)
- Prmt7 (protein arginine methyltransferase 7)
- Scn8a (sodium voltage-gated channel alpha subunit 8)
- Tgds (TDP-glucose 4,6-dehydratase)
- Yy1 (YY1 transcription factor)

Further genes annotated to more specific terms (110):
- Adipoq (adiponectin, C1Q and collagen domain containing)
- Adrb2 (adrenoceptor beta 2)
- Alpl (alkaline phosphatase, biomineralization associated)
- Antxr1 (ANTXR cell adhesion molecule 1)
- Arid5b (AT-rich interaction domain 5B)
- Asxl2 (ASXL transcriptional regulator 2)
- B3gnt2 (UDP-GlcNAc:betaGal beta-1,3-N-acetylglucosaminyltransferase 2)
- Bcor (BCL6 co-repressor)
- Bmp2 (bone morphogenetic protein 2)
- Braf (B-Raf proto-oncogene, serine/threonine kinase)
- Brd4 (bromodomain containing 4)
- Btnl2 (butyrophilin-like 2)
- C4a (complement C4A (Rodgers blood group))
- C4b (complement C4B)
- Ca1 (carbonic anhydrase 1)
- Cat (catalase)
- Ccl2 (C-C motif chemokine ligand 2)
- Ccn1 (cellular communication network factor 1)
- Ccnd1 (cyclin D1)
- Cd4 (Cd4 molecule)
- Cd40 (CD40 molecule)
- Cd40lg (CD40 ligand)
- Cftr (CF transmembrane conductance regulator)
- Chrnb2 (cholinergic receptor nicotinic beta 2 subunit)
- Ctla4 (cytotoxic T-lymphocyte-associated protein 4)
- Cxcr4 (C-X-C motif chemokine receptor 4)
- Cyp1a1 (cytochrome P450, family 1, subfamily a, polypeptide 1)
- Dll4 (delta like canonical Notch ligand 4)
- Dnmt1 (DNA methyltransferase 1)
- Eif2ak4 (eukaryotic translation initiation factor 2 alpha kinase 4)
- Eng (endoglin)
- Ep300 (EP300 lysine acetyltransferase)
- Epas1 (endothelial PAS domain protein 1)
- Esr2 (estrogen receptor 2)
- Fas (Fas cell surface death receptor)
- Fat4 (FAT atypical cadherin 4)
- Fgd1 (FYVE, RhoGEF and PH domain containing 1)
- Fkbp1b (FKBP prolyl isomerase 1B)
- Flt4 (Fms related receptor tyrosine kinase 4)
- Gc (vitamin D binding protein)
- Gstp1 (glutathione S-transferase pi 1)
- H3f3a (H3.3 histone A)
- Hey1 (hes-related family bHLH transcription factor with YRPW motif 1)
- Hif1a (hypoxia inducible factor 1 subunit alpha)
- Icam1 (intercellular adhesion molecule 1)
- Ifih1 (interferon induced with helicase C domain 1)
- Ifng (interferon gamma)
- Igf1 (insulin-like growth factor 1)
- Igf1r (insulin-like growth factor 1 receptor)
- Il10 (interleukin 10)
- Il13 (interleukin 13)
- Il17a (interleukin 17A)
- Il18 (interleukin 18)
- Il1a (interleukin 1 alpha)
- Il1b (interleukin 1 beta)
- Il1rn (interleukin 1 receptor antagonist)
- Il2 (interleukin 2)
- Il23r (interleukin 23 receptor)
- Il3 (interleukin 3)
- Il4 (interleukin 4)
- Il6 (interleukin 6)
- Il6r (interleukin 6 receptor)
- Itgb3 (integrin subunit beta 3)
- Kat6a (lysine acetyltransferase 6A)
- Kdr (kinase insert domain receptor)
- Kif1a (kinesin family member 1A)
- Kmt5a (lysine methyltransferase 5A)
- Lta (lymphotoxin alpha)
- Map3k3 (mitogen activated protein kinase kinase kinase 3)
- Mmp3 (matrix metallopeptidase 3)
- Mthfr (methylenetetrahydrofolate reductase)
- Myh9 (myosin, heavy chain 9)
- Ndrg1 (N-myc downstream regulated 1)
- Notch4 (notch receptor 4)
- Npc1 (NPC intracellular cholesterol transporter 1)
- Ogg1 (8-oxoguanine DNA glycosylase)
- Ogt (O-linked N-acetylglucosamine (GlcNAc) transferase)
- Pdcd1 (programmed cell death 1)
- Pik3ca (phosphatidylinositol-4,5-bisphosphate 3-kinase, catalytic subunit alpha)
- Pparg (peroxisome proliferator-activated receptor gamma)
- Ptgs2 (prostaglandin-endoperoxide synthase 2)
- Ptpn11 (protein tyrosine phosphatase, non-receptor type 11)
- Ptpn22 (protein tyrosine phosphatase, non-receptor type 22)
- Rnaset2 (ribonuclease T2)
- Rspo4 (R-spondin 4)
- RT1-Ba (RT1 class II, locus Ba)
- RT1-Bb (RT1 class II, locus Bb)
- RT1-CE13 (RT1 class I, locus CE13)
- RT1-Db1 (RT1 class II, locus Db1)
- Sbds (Sbds, ribosome maturation factor)
- Scd (stearoyl-CoA desaturase)
- Serpine1 (serpin family E member 1)
- Slc17a5 (solute carrier family 17 member 5)
- Slc18a1 (solute carrier family 18 member A1)
- Slc2a1 (solute carrier family 2 member 1)
- Stat4 (signal transducer and activator of transcription 4)
- Stat6 (signal transducer and activator of transcription 6)
- Tg (thyroglobulin)
- Tgfb1 (transforming growth factor, beta 1)
- Tnf (tumor necrosis factor)
- Tnfrsf8 (TNF receptor superfamily member 8)
- Tnfsf8 (TNF superfamily member 8)
- Tp53 (tumor protein p53)
- Tpo (thyroid peroxidase)
- Trit1 (tRNA isopentenyltransferase 1)
- Tshb (thyroid stimulating hormone subunit beta)
- Tshr (thyroid stimulating hormone receptor)
- Vdr (vitamin D receptor)
- Vegfa (vascular endothelial growth factor A)
- Vhl (von Hippel-Lindau tumor suppressor)
